# Posterior parietal association areas, layer 6a

Organism: Mus musculus
Source: Enrichr library Allen Brain Atlas
Set type: genes expressed above or below the brain average in a brain structure
Resource: http://www.brain-map.org/

Up-regulated or higher (301):
Lsm6, Tnpo2, Gpa33, Mrpl48, Yipf3, Cggbp1, Slc7a1, Pld4, Mphosph6, Cyrib, Dkk3, Bicra, Egfl7, Tatdn2, Rabl2, Ferry3, Phactr3, Jsrp1, Bmf, Wipf2, Spaca3, Ndufc2, Clk3, Dync2i1, Camk1g,
Klf9, Il17ra, Helb, Dhh, Nr4a1, Atxn1, Mb, Ier5, Acsl1, Gpi1, Pdlim1, Gpatch8, ZNF205, Nos3, Rnf24, Nfix, Pim3, Ppm1b, Cyfip2, Krt80, Snx14, Nptx2, Hdlbp, Slc8a1, Ephb6,
Sulf2, Rap1gds1, Adam15, Ap4s1, Ndfip2, Tanc2, Hs3st2, Polr3gl, Wdr4, Rundc1, Tpd52, Hoxc12, Tmem240, Vapa, Cetn2, Cdkn1a, Hes5, Fos, Slc72a1, Scn1b, Myl4, Irgq, Pdzd11, Aqp2, Acvr1b,
Ubxn1, Nt5c, Atp8b2, Glis1, Purb, Cds1, Zmiz2, Arhgap26, Serinc2, Hip1r, Chmp7, Ptprs, Sort1, Rimbp2, Wwc1, Arl16, Ppfia3, Rock2, Gnl1, Lrrc25, Nemp1, Sgtb, Wnt9a, Prap1, Eef1d,
Taf9, Maf1, Wnt10a, Dusp6, Katnal1, Fam117b, Setd1a, Polr3h, Pmpca, Mib2, Sp4, Marchf5, Atg4c, Sfxn3, Mapk10, Atpaf2, Rgs7, CXORF56, Fgf23, Srp54a, Fam76a, C9ORF16, Mical3, Hmgcr, Zfp655,
Midn, Insm2, Cdh11, Satb2, KIAA1715, Slc13a1, Spag6, Psd3, Dusp3, Dkkl1, Bpifb3, Tsga10, Akirin1, Dennd5b, Satb1, Cd34, C17ORF59, Nherf4, Clptm1l, Nudt4, Osbpl3, Hkdc1, Hivep1, Gadd45b, Flad1,
Cenpb, Kcnq5, Klrb1, Ube2d1, Pitx3, Wdr54, Ppp6r1, Ppp2r2c, Pkn1, Ccn1, Doc2a, Gpd2, Med14, Septin1, Herc4, Hspbp1, Smyd5, C1ORF64, Unc13a, Hoxb4, Pfkp, Sdk2, Rp9, Lima1, Gale,
Pomgnt1, Gadd45a, Pcdha12, Fgf9, Sytl2, Usp32, Nudt14, Tmem33, Arhgap32, H1f6, Pip5k1c, Arfip2, Nme4, Pqbp1, Smap1, Bcas2, Mical2, Faf2, Gnl2, Igsf9b, Hoxa5, Sun1, Gfra2, Zbtb16, Dpy30,
Actg2, Sack1f, Or4n5, Trim63, KIAA1462, Osbpl10, Cacnb4, Ppid, Psmf1, Meis3, Grm3, Npnt, Cox7a2l, Or14j1, Cdipt, Spam1, Myo5a, Kdm2a, Hint2, Bend5, Pex11a, Tnrc18, Creg2, Crebbp, Vps13a,
Zmynd8, Opn1sw, Trib1, C9ORF116, Fbxo41, Zfp281, Afg1l, Mta2, Spire1, Ssbp3, Pigw, Apbb1ip, Slc4a10, Cap1, Mmp27, Fgf6, Prickle1, Fhip1b, Kdm1a, Afap1l1, Gpr21, Rock1, Lratd2, Lpcat4, Pak5,
Aurka, Atrx, Pip4k2a, Atp1a1, Mmgt1, Fem1b, Adnp2, Rab1a, Ppm1l, Cdh12, Efhd2, Vipr1, Rab11fip4, Rgr, Or9q1, Dcbld2, Serpinc1, Clstn3, PCDHGB3, Plcg1, Gipc1, Trak2, Herc2, Oasl2, Rhobtb2,
Slc35h1, Ptpn23, Mtpn, Rxylt1, Phlda1, Pamr1, Slc3a2, Slc27a5, Oxct1, Chmp4c, Zscan21, Ypel3, Phyh, Kat14, Pop4, Atp2a2, Stx1b, Ntm, Bhlhe40, Igfbp4, ZNF790, Fadd, Hddc3, Rell1, Sox8,
Ulk3

Down-regulated or lower (300):
Efcab7, Srebf1, Glra3, Pts, Parva, Arhgap24, Colec12, Slc22a5, Aqp4, C1ORF189, Ebf3, Adam28, Pla2g4a, Cd48, H1f8, Itih3, Insl5, Rasa4, Or11h6, Fblim1, Edem1, Arhgef10, Plekhf2, Twsg1, Steap1,
Pgm1, Tap1, Stk32a, Cdh23, Gcsh, Foxa1, Tada2a, ADH1C, Tpcn2, Fabp7, Galnt1, Efemp1, Idh1, Pappa, Pag1, Plekhn1, Wtip, Ppcs, Irf1, Zfp474, Serping1, Agmo, Lgals8, Trmt11, Plekhg2, Dapl1,
Capn13, Slc17a6, Wee2, Gemin4, Tbc1d4, Clvs2, Sgpp1, Abcg8, Scarb1, Ddc, Glo1, Txnip, Nrg4, Pmp22, Kcnj13, Bambi, Fgl1, Snx20, Lhx5, Ldoc1, Pebp4, Lmx1b, Cul7, Cnpy1, Dcbld1,
Ret, Panx3, Jmjd8, Arl6, Slc25a24, Anxa2, Ccdc78, P2ry14, Tmem160, Ehd4, Snx22, Dcp1b, C15ORF26, LGALS9B, Tfpi, Tigd4, Rhbdf2, Oprm1, Chrm5, Art4, Ms4a3, Styxl2, Baiap3, Pappa2, Pdgfrl,
Plk3, Il17rb, En1, Slc5a3, Axin1, Palb2, Cd74, Cd86, Lrsam1, Cln3, Plcb3, Eddm3b, Hsd17b2, Abcc6, Pbx3, Ufsp1, Tacr3, Uap1l1, Bicc1, Cacng5, Cd200r1, Amdhd2, Abcg2, Stab1, Tmco4,
Znhit6, Xkr8, Gmps, Serpind1, Necab2, Slfnl1, Abhd5, ZNF420, Sema3d, Drd2, Bpifa1, Fign, Nubpl, Nts, Glud1, Fcgrt, Skap1, Tmem176a, Smtn, Mmp9, Krt28, Trpm3, Mthfd2, Slc8a3, Brs3,
Best2, Fgfr1, Tlr7, C2ORF82, Sparc, Htr2c, Cxcl10, Atf3, Masp2, Mep1b, Or4c3, Tmprss11a, Hcn3, Mid1, Mvk, Dlk1, TAS2R7, Crtap, Dck, C10ORF11, Elmo3, Magt1, Top3b, Actbl2, Dcaf10,
Serp1, Shh, Etaa1, Traf3ip2, Dis3l, Cachd1, Cd5l, Akr1d1, Samhd1, Atp2c2, Lrch1, Ift52, Ccrl2, Tex12, Zfp618, Ikzf1, Amy2b, Apool, Tnk1, Dsp, Dnase2a, Cfd, Smoc1, Pigf, Birc5,
Ece2, Fasl, Prdm6, Isoc1, Nat1, Lamb2, Zswim2, Glra1, Cyp26a1, Cd69, Enox2, Slc4a4, Pard6g, Dipk1c, Rinl, Prlhr, Pold2, Sh2d1b1, Tbxas1, Cd96, Gjb5, Hopx, Gkap1, Tmub1, Maob,
Elof1, Slc6a12, Mustn1, Arhgef40, Col11a1, Selenop, Pcsk6, Glp1r, Itgb3bp, B3gnt8, Dnajc1, Scpep1, Hmga1, Dgka, Tgfbr2, Pacrgl, P2ry10, Rgs1, Gal, Cubn, Ptch1, Col9a1, Nrp2, Nup37, C11ORF97,
Cav1, Rpl12, Emg1, Slc25a15, N4bp2, Mmel1, Phox2a, Pigv, Crabp1, Spag1, Gfra1, Entpd2, Calb2, Peg10, Gpr171, Elmo1, Phactr2, Aif1l, Tlr8, Btbd16, Lhfpl3, Dcdc5, Nalcn, Accs, Abhd3,
P2rx6, Rec8, Zfp503, Mylk, Sox13, Tspan4, Dtna, Sdc4, Gfus, Angpt1, Col5a2, Serpinh1, Col6a6, Tmem171, Agpat3, Cxcr4, Zfhx3, Peli2, Inpp4b, Amigo2, Epx, Gfap, Aldh9a1, Adamts12
